Organism: Homo sapiens
Source: ChEA3 tissue library, upper GI
Content: genes co-expressed with the factor in samples of this tissue

Co-expressed genes (300):
RPS23P7, MON1A, RP4-612B15.2, RPL10AP1, ANAPC10P1, LAG3, PRH1-PRR4, CCDC85A, TMEM52, TRIM60, HSPD1P1, XKR4, RP11-366L18.1, TMEM42, RHOXF2, SMIM11, NKIRAS1, RP11-417J1.3, RPL11P5, TCEA1P2, ACSS3, HNRNPA1P72, CXorf65, SUMO2P16, PIP5K1P1,
RP1-206D15.5, RP11-509M23.1, PRSS37, OR5BE1P, SLC10A4, ENSAP2, RP11-259P15.1, RPS7P13, RP11-360D2.2, RP11-299J3.6, HMGN2P15, CTB-159G17.3, RP11-364B14.3, RP6-159A1.2, KCNA3, ANKRD26P3, OVOS2P, S100A1, GVQW1, TRAM1L1, OLFML1, DDX53, NCAPGP1, FBXW8, CATSPERQ,
H2BC15, ORC2, GAPDHP64, SERBP1P1, ACTL6B, LXN, RP11-766F14.2, ZNF212, ZNF416, NFKBIB, RP11-1074O12.1, TTLL9, CBX8, RP4-566D2.1, DOK5, PMS2P1, RPL35A, RP11-1109M24.14, NAPSA, ZSWIM5, CSRNP1, GPR17, ETV3, PDCD5, GAD1,
FAM131B, RP11-44N17.2, FLYWCH2, UBE2Q2P1, WEE1, RP6-218J18.2, KANSL2, SNRPGP15, RP11-163O19.16, RP11-74E24.2, NACAP7, NUAK2, KRABD1, AC026271.5, PCDHB10, GATD3, AC156455.2, ZFP62, RHOJ, YBEY, PARD6A, RP11-567O18.1, FTH1P20, RP11-133K1.1, CD40,
NPW, ZNF833P, LDHAL6A, LPO, RILP, EXOSC7, AC093716.1, PPP1R14BP3, MUC12, RP11-796G6.1, TBC1D22A, CERS5, SLC28A2, RP11-129B9.1, TMEM41B, AC092798.2, RP1-22N22.1, PCDHA12, MRPL9, NUBP2, RPS24P8, UBE3AP2, TAFA5, HSD3B7, ZBTB6,
MC2R, NSMCE2, RP11-294O2.1, TTLL7, CASQ2, RHOXF2B, DOK1, HPS5, PNN, POLE2, SIX1, GALM, IAPP, HTR5BP, RP11-428G5.7, PRTG, PNLIPP1, TMIGD2, GPX6, ARMC2, STAG3L2, DPEP1, RPP25L, LRRD1, LIAT1,
EIF1B, CH507-9B2.3, ZNF90P3, COL22A1, BTN2A1, POLG2, CAMKV, HOXC6, ZNF597, TCEAL7, TERF1P5, CCDC27, AKR1E2, AC011530.4, RP11-520B13.8, TTC9B, OSER1, SNX18P8, LY6G6D, HGSNAT, RP11-809N8.5, FAM3C2P, CALHM2, TRMT10B, PNMA1,
SLC16A13, RP1-89D4.1, RPS10P2, CCDC81, RP11-403N16.5, FKRP, MTCO2P11, RP11-475E11.9, RPL17P20, EIF4A2P3, SNAPC5, BRIP1, GNAQP1, INTS15, NTAQ1, MICOS10-NBL1, AC011742.3, ZMYND12, SLC34A2, FASTKD2, RPAIN, MLC1, PORCN, TEAD3, NAT14,
ABRAXAS2, BRME1, UBN2, ELOVL4, RIMS3, TMEM185B, CTC-329H14.1, SNRPGP14, GCNT1, CIAO2A, RP11-680E19.1, AC002310.17, CRACD, ALS2, NSMCE1, AC000374.1, MRPL37, RALGAPA1, SYT1, RP13-685P2.7, CT45A5, ZNF883, RPS17P2, AGPAT4, RBP4,
CTD-3092A11.3, DLX5, BTN2A2, KCNQ5, COPS5, CT45A10, CLN6, LRRC8E, POLR1F, AC007347.1, ARMC1, TMSB10, SUCLG2P4, H2BC7, CEP95, SUGP1, ATAD5, MPP3, TVP23BP1, CFAP20, RP11-42D20.1, ALG11, RGS19, ARPC4-TTLL3, EXOC5P1,
CACYBP, SP6, COLQ, RP11-331G2.6, SEC61A2, ZNF586, PPP3CA, TBKBP1, DMAP1, MAN2B2, PCDH8, LGALS14, CTD-2501B8.1, VN1R2, MED9, SYMPK, TMEM106A, LAMTOR3, RP11-40H20.5, SPMIP8, RP11-10G12.1, C19orf53, CLEC18B, RTN3, ATP11A,
LRP6, SPATC1L, LRP5L, LRRC74BNL, RESF1, SCN5A, ABCC13, DDX52, RPS4XP21, AC092881.1, GPATCH1, DERL3, MTND4P32, RP11-597D13.7, TFB2M, OSTCP1, MAP2K6, OPN3, SAP25, PSG5, HSH2D, RP1-102E24.1, BRCA1, C17orf107, CMYA5

Transcription factor: ZNF221 (zinc finger protein 221)
